# Gastrojejunal tube feeding in infancy

Organism: Homo sapiens
Source: Human Phenotype Ontology gene annotations

Feeding problem necessitating gastrojejunal tube feeding.

Genes with this phenotype in their diseases (3):
- B3GALT6 (beta-1,3-galactosyltransferase 6): Al-Gazali Syndrome (OMIM:609465, 1/1)
- TXN2 (thioredoxin 2): Combined oxidative phosphorylation defect type 29 (ORPHA:478029, very frequent)
- EN1 (engrailed homeobox 1): ENDOVE SYNDROME, LIMB-BRAIN TYPE (OMIM:619218, 1/1)

Identifier: HP:0030884
Synonyms: Gastro-jejunal tube feeding in infancy
Parent terms: is a Feeding difficulties in infancy; is a Tube feeding
